sphingolipidosis
Rattus norvegicus, Alliance of Genome Resources disease annotations

A lipid storage disease characterized by functional deficiencies in the enzymes needed for lysosomal degradation of sphingolipid substrates.

Identifier: DOID:1927
Synonyms: sphingolipidoses; sphingolipid storage disease; sphingolipid storage diseases
Parent terms: is a Lysosomal Storage Diseases, Nervous System; is a lipid storage disease
Child terms with annotated genes: mucosulfatidosis (1); Farber lipogranulomatosis (1); metachromatic leukodystrophy (4); Krabbe disease (2); Fabry disease (6); Niemann-Pick disease (4); Gaucher's disease (5); gangliosidosis (4); sea-blue histiocytosis (1); Sulfatidosis (5)
Evidence codes: IEA electronic annotation

Associated genes (4):
- Spns2 (SPNS lysolipid transporter 2, sphingosine-1-phosphate): implicated via orthology, IEA based on spin (Dme)
- Asah1 (N-acylsphingosine amidohydrolase 1): implicated via orthology, IEA based on ASAH1 (Hsa)
- Spns3 (SPNS lysolipid transporter 3, sphingosine-1-phosphate): implicated via orthology, IEA based on spin (Dme)
- Spns1 (SPNS lysolipid transporter 1, lysophospholipid): implicated via orthology, IEA based on spin (Dme)

Further genes annotated to more specific terms (25):
Ace, Agt, Apoe, Arsa, Chit1, Galc, Gba1, Gla, Glb1, Gm2a, Hexa, Hexb, Il1a, Mal, Naga, Npc1, Npc1l1, Npc2, Pklr, Psap, Psapl1, Smpd1, Sumf1, Tnf, Vdr
